# calcitonin receptor activity

Organism: Mus musculus
Source: Gene Ontology annotations
Aspect: molecular function
Evidence codes: IBA biological aspect of ancestor; IDA direct assay; IEA electronic annotation; ISO sequence orthology

Combining with calcitonin and transmitting the signal across the membrane by activating an associated G-protein; promotes the exchange of GDP for GTP on the alpha subunit of a heterotrimeric G-protein complex.

Genes annotated directly (2):
- Calcr (calcitonin receptor): enables, IDA PMID:7988453; IEA; IBA; ISO
- Calcrl (calcitonin receptor-like): enables, IEA

Identifier: GO:0004948
Parent terms: is a calcitonin family receptor activity
